DGKZ
Homo sapiens, miEAA, miRTarBase mature

microRNAs (4):
hsa-miR-218-5p, hsa-miR-26b-5p, hsa-miR-331-3p, hsa-miR-34a-5p
